ZSCAN21 (Homo sapiens): relations recorded in curated interaction databases

ZSCAN21 interacts with ANOS1 (BioGRID) [PMID 33961781]; APEX1 (BioGRID) [PMID 34079125]; APP (BioGRID) [PMID 21244100]; AR (BioGRID) [PMID 33640491]; ARHGAP24 (BioGRID) [PMID 36168627]; ARL8A (BioGRID) [PMID 33961781]; BRCA1 (BioGRID) [PMID 22990118]; CAVIN1 (IntAct/BioGRID) [PMID 32296183]; CBX3 (BioGRID) [PMID 34079125]; CDK8 (IntAct/BioGRID) [PMID 29568061]; CENPA (BioGRID) [PMID 34079125]; CEP70 (IntAct/BioGRID) [PMID 32296183]; CLK2 (IntAct/BioGRID) [PMID 32296183]; CLTCL1 (BioGRID) [PMID 33961781]; COIL (BioGRID) [PMID 34079125]; CUL3 (BioGRID) [PMID 35563538]; DHX40 (BioGRID) [PMID 34079125]; DVL3 (IntAct/BioGRID) [PMID 32296183]; EFEMP1 (IntAct/BioGRID) [PMID 28514442, 33961781]; FBLN2 (BioGRID) [PMID 33961781]; FEV (IntAct/BioGRID) [PMID 35140242]; FRAS1 (BioGRID) [PMID 33961781]; GCM1 (IntAct/BioGRID) [PMID 35140242]; GRAP2 (IntAct/BioGRID) [PMID 26186194, 28514442, 32296183, 33961781]; GRHL1 (IntAct) [PMID 35013237].
ZSCAN21 interacts with GRN (BioGRID) [PMID 33961781]; H2BC10 (BioGRID) [PMID 34079125]; H2BC4 (BioGRID) [PMID 34079125]; H2BC6 (BioGRID) [PMID 34079125]; H2BC7 (BioGRID) [PMID 34079125]; H2BC8 (BioGRID) [PMID 34079125]; H3-3A (BioGRID) [PMID 36089195]; H3-3B (BioGRID) [PMID 36089195]; H3C1 (IntAct/BioGRID) [PMID 29568061, 36089195]; H3C10 (IntAct/BioGRID) [PMID 29568061, 36089195]; H3C11 (IntAct/BioGRID) [PMID 29568061, 36089195]; H3C12 (IntAct/BioGRID) [PMID 29568061, 36089195]; H3C2 (IntAct/BioGRID) [PMID 29568061, 36089195]; H3C3 (IntAct/BioGRID) [PMID 29568061, 36089195]; H3C4 (IntAct/BioGRID) [PMID 29568061, 36089195]; H3C6 (IntAct/BioGRID) [PMID 29568061, 36089195]; H3C7 (IntAct/BioGRID) [PMID 29568061, 36089195]; H3C8 (IntAct/BioGRID) [PMID 29568061, 36089195]; H4C1 (BioGRID) [PMID 30804502]; H4C11 (BioGRID) [PMID 30804502]; H4C12 (BioGRID) [PMID 30804502]; H4C13 (BioGRID) [PMID 30804502]; H4C14 (BioGRID) [PMID 30804502]; H4C15 (BioGRID) [PMID 30804502]; H4C16 (BioGRID) [PMID 30804502].
ZSCAN21 interacts with H4C2 (BioGRID) [PMID 30804502]; H4C3 (BioGRID) [PMID 30804502]; H4C4 (BioGRID) [PMID 30804502]; H4C5 (BioGRID) [PMID 30804502]; H4C6 (BioGRID) [PMID 30804502]; H4C8 (BioGRID) [PMID 30804502]; H4C9 (BioGRID) [PMID 30804502]; IPO8 (BioGRID) [PMID 33961781]; KBTBD7 (BioGRID) [PMID 26496610]; KCNA4 (BioGRID) [PMID 33961781]; KDR (BioGRID) [PMID 26496610]; KLF16 (IntAct/BioGRID) [PMID 35140242]; KLF8 (IntAct/BioGRID) [PMID 35140242]; KRT40 (IntAct/BioGRID) [PMID 25416956]; KRTAP10-3 (BioGRID) [PMID 25416956]; KRTAP10-5 (IntAct/BioGRID) [PMID 25416956]; KRTAP10-7 (IntAct/BioGRID) [PMID 32296183]; KRTAP10-8 (IntAct/BioGRID) [PMID 25416956, 32296183]; KRTAP10-9 (IntAct/BioGRID) [PMID 25416956]; KRTAP12-3 (IntAct/BioGRID) [PMID 32296183]; LHX1 (IntAct/BioGRID) [PMID 35140242]; LHX6 (IntAct/BioGRID) [PMID 35140242]; LMNA (BioGRID) [PMID 34079125]; LRP1B (BioGRID) [PMID 33961781]; LRP4 (BioGRID) [PMID 33961781].
ZSCAN21 interacts with LRRC59 (IntAct/BioGRID) [PMID 30021884]; LTBP2 (BioGRID) [PMID 33961781]; NFIX (IntAct/BioGRID) [PMID 35140242]; NIFK (BioGRID) [PMID 34079125]; NOP56 (BioGRID) [PMID 34079125]; NOTCH2 (BioGRID) [PMID 33961781]; NUP50 (BioGRID) [PMID 34079125]; OGT (BioGRID) [PMID 32994395]; PABPC5 (BioGRID) [PMID 33961781]; PARP1 (BioGRID) [PMID 34079125]; PAX7 (IntAct/BioGRID) [PMID 35140242]; PICK1 (IntAct/BioGRID) [PMID 32296183]; POLR1G (BioGRID) [PMID 34079125]; RBM14 (BioGRID) [PMID 33961781]; RPL31 (BioGRID) [PMID 34079125]; SART3 (IntAct/BioGRID) [PMID 28514442, 33961781]; SCAND1 (BioGRID/HPRD) [PMID 16540086, 33961781]; SCAND3 (BioGRID) [PMID 33961781]; SORL1 (BioGRID) [PMID 33961781]; SP7 (IntAct/BioGRID) [PMID 35140242]; TBXT (IntAct/BioGRID) [PMID 35140242]; TEAD1 (IntAct/BioGRID) [PMID 35140242]; TLX1 (IntAct/BioGRID) [PMID 35140242]; TRIM41 (IntAct/BioGRID) [PMID 25416956]; VAMP3 (BioGRID) [PMID 33961781].
ZSCAN21 interacts with VWCE (IntAct/BioGRID) [PMID 28514442, 33961781]; ZKSCAN1 (BioGRID) [PMID 33961781]; ZKSCAN4 (IntAct/BioGRID) [PMID 28514442, 32296183, 33961781]; ZKSCAN5 (BioGRID) [PMID 33961781]; ZKSCAN7 (IntAct/BioGRID) [PMID 25416956, 32296183]; ZKSCAN8 (BioGRID) [PMID 33961781]; ZMYM2 (BioGRID) [PMID 32891193]; ZMYM4 (BioGRID) [PMID 33961781]; ZMYM6 (BioGRID) [PMID 33961781]; ZNF174 (BioGRID) [PMID 33961781]; ZNF213 (IntAct/BioGRID) [PMID 32296183, 33961781]; ZNF232 (IntAct/BioGRID) [PMID 28514442, 33961781]; ZNF24 (IntAct/BioGRID) [PMID 25416956, 32296183, 33961781]; ZNF330 (BioGRID) [PMID 34079125]; ZNF396 (IntAct/BioGRID) [PMID 32296183]; ZNF397 (IntAct/BioGRID) [PMID 26186194, 28514442, 33961781]; ZNF446 (IntAct/BioGRID) [PMID 25416956, 32296183, 33961781]; ZNF467 (BioGRID) [PMID 33961781]; ZNF483 (IntAct/BioGRID) [PMID 32296183]; ZNF496 (IntAct/BioGRID) [PMID 25416956, 32296183]; ZNF837 (IntAct/BioGRID) [PMID 32296183]; ZSCAN12 (IntAct/BioGRID) [PMID 32296183]; ZSCAN20 (IntAct/BioGRID) [PMID 26186194, 28514442, 33961781]; ZSCAN22 (IntAct/BioGRID) [PMID 32296183]; ZSCAN23 (IntAct/BioGRID) [PMID 32296183, 33961781].
ZSCAN21 interacts with ZSCAN30 (BioGRID) [PMID 33961781]; ZSCAN32 (IntAct/BioGRID) [PMID 26186194, 28514442, 32296183, 33961781].